GO term: regulation of division septum assembly
Species: Candidozyma auris
Database: Gene Ontology annotations
Description: Any process that modulates the frequency, rate or extent of division septum formation. Division septum formation is the assembly and arrangement of a septum that spans the plasma membrane interface between progeny cells following cytokinesis.
Identifier: GO:0032955
Synonyms: regulation of division septum formation
Parent terms: is a regulation of cell septum assembly
Regulates: regulates division septum assembly
Child terms with annotated genes: positive regulation of division septum assembly (6); negative regulation of division septum assembly (2); regulation of mitotic division septum assembly (9)
Aspect: biological process
Evidence codes: IEA electronic annotation

Genes annotated directly (3):
- B9J08_000269: acts upstream of or within, IEA
- RHO1 (Rho family GTPase RHO1): acts upstream of or within, IEA
- B9J08_000417: acts upstream of or within, IEA

Further genes annotated to more specific terms (8):
- B9J08_002487
- B9J08_002497
- B9J08_002829
- B9J08_003081
- B9J08_003424
- B9J08_004757
- B9J08_004955
- CNA1
